# Hereditary paroxysmal cerebral ataxia

Organism: Homo sapiens
Source: Enrichr library Rare Diseases AutoRIF ARCHS4 Predictions
Set type: genes associated with a disease
Resource: https://amp.pharm.mssm.edu/geneshot/

Genes (200):
AC255361.1, ADAM11, ADCY1, ADGRB2, ADORA1, AGAP1, AK5, ANK2, APBA1, APBB1, APLP1, ARHGEF17, ARNT2, ASPNAT, ATP1A2, ATP1A3, ATP1B2, ATP2B2, ATP2B3, ATP9A, B3GAT1, BCL2L2, BRSK1, BSN, CA11,
CABP1, CACNG7, CADM2, CADM3, CALM1, CALM3, CAMK2A, CAMK2B, CAMK2N1, CASKIN1, CEND1, CHD5, CHN1, CHRM1, CLIP3, CLSTN3, CNTNAP1, CORO2B, CPLX1, CPLX2, CPNE6, CTIF, DAB2IP, DIRAS1, DIRAS2,
DKK3, DLG4, DLGAP1, DNAJC6, DNM1, DOCK3, DTNA, EPB41L1, FAIM2, FAM131B, FAM163B, FAM168A, FBXL16, FRRS1L, GABBR1, GABBR2, GABRA1, GABRD, GALNT17, GDI1, GNAO1, GPRC5B, GRIN1, GRIN2A, HCN2,
HPCAL4, IDS, IQSEC3, KCNA2, KCNC1, KCNJ4, KCNJ9, KCNQ2, KCNS1, KCNT1, KIF1A, KIF1B, KIF3C, KIF5A, KNDC1, LGI3, LMTK3, LYNX1, MAP1A, MAP4, MAPK8IP1, MAPK8IP2, MAPRE3, MAPT, MCF2L,
MEGF8, MRAS, MTURN, NAPB, NCDN, NCS1, NDRG2, NDRG4, NFASC, NPTXR, NRXN2, NXPH3, NYAP1, OLFM1, OLFM2, PACSIN1, PALM, PCDHGC5, PDZD4, PEX5L, PHF24, PHLDB1, PHYHIP, PIANP, PIP5K1C,
PITPNM3, PKD1, PNMA8B, PPFIA4, PPP2R2C, PREPL, PRKAR1B, PRRT2, PSD, PSD3, RAB3A, RAB6B, RAPGEF4, RASGRF1, RBFOX1, RIMS3, RP5-1187M17.10, RPH3A, RTN4, RUNDC3A, RUSC2, SCAMP5, SCD5, SCN1B, SCN2A,
SCN2B, SCN4B, SEPTIN3, SEPTIN4, SEPTIN5, SLC12A5, SLC17A7, SLC1A2, SLC22A17, SLC6A1, SLC6A17, SLC6A7, SLC8A2, SNAP25, SNAP91, SNCB, SNPH, SORBS1, SPOCK1, SPTAN1, SPTBN4, SRCIN1, STX1B, STXBP1, SULT4A1,
SV2A, SV2B, SYN1, SYN2, SYNGR1, SYP, SYT1, SYT11, TEF, THRA, THY1, TMEM130, TMEM151B, TMEM59L, TMOD2, TOM1L2, TPPP, TUBB4A, UNC13A, UNC5A, VAMP2, VSNL1, YWHAG, YWHAH, ZCCHC24
